Organism: Rattus norvegicus
Source: miRDB v6.0
Method: targets predicted by MirTarget, scored from 50 to 100; a score above 80 is most likely real

Predicted targets, score 80 to 90 (14):
- Adh7 (alcohol dehydrogenase 7 (class IV), mu or sigma polypeptide)
- Andpro (androgen regulated protein)
- Ccp110 (centriolar coiled-coil protein 110)
- Cd36 (CD36 molecule)
- Cnot10 (CCR4-NOT transcription complex, subunit 10)
- Hapstr1 (HUWE1 associated protein modifying stress responses)
- Klra22 (killer cell lectin-like receptor subfamily A, member 22)
- Odf2l (outer dense fiber of sperm tails 2-like)
- Pabir2 (PABIR family member 2)
- Pde9a (phosphodiesterase 9A)
- Polr3k (RNA polymerase III subunit K)
- Rab7b (Rab7b, member RAS oncogene family)
- Slc16a10 (solute carrier family 16 member 10)
- Tp53rkb (tumor protein p53 regulating kinase B)

Predicted targets, score 90 to 100 (5):
- Ccnd2 (cyclin D2)
- Phactr1 (phosphatase and actin regulator 1)
- Dock7 (dedicator of cytokinesis 7)
- C1h16orf82 (similar to human chromosome 16 open reading frame 82)
- Dipk2a (divergent protein kinase domain 2A)

microRNA: rno-miR-218a-2-3p
